Organism: Mus musculus
Source: Alliance of Genome Resources curated wild-type expression
Aspect: anatomical structure

Genes expressed here (3):
- Aldh1a2 (aldehyde dehydrogenase family 1, subfamily A2): (TS19, RNA in situ) PMID:21492869
- Gpx7 (glutathione peroxidase 7): (TS23, RNA in situ) PMID:21267068
- Ntf3 (neurotrophin 3): (TS23, knock-in reporter) PMID:20387078

Structure: duodenum rostral part mesenchyme
Identifier: EMAPA:17180
Parent terms: is a duodenum mesenchyme; part of duodenum rostral part
